GO term: ubiquitin ligase inhibitor activity
Species: Canis lupus familiaris
Database: Gene Ontology annotations
Description: Binds to and stops, prevents or reduces the activity of a ubiquitin ligase.
Identifier: GO:1990948
Parent terms: is a ubiquitin-protein transferase inhibitor activity
Aspect: molecular function
Evidence codes: IBA biological aspect of ancestor; IEA electronic annotation

Genes annotated directly (4):
- FBXO43 (F-box protein 43): enables, IBA
- LIMK1 (LIM domain kinase 1): enables, IEA
- FBXO5 (F-box protein 5): enables, IBA; IEA
- RPL23 (ribosomal protein L23): enables, IEA
